Organism: Mus musculus
Source: Rat Genome Database disease ontology annotations
Evidence codes: IAGP association of genotype and phenotype; ISO sequence orthology

Genes annotated directly (7):
- Apoe (apolipoprotein E): ISO from CTD; ISO from OMIM; ISO from ClinVar PMID:10432380
- C3 (complement component 3): ISO from ClinVar PMID:25741868
- Cfhr1 (complement factor H-related 1): ISO from CTD; ISO from OMIM
- Cfhr2 (complement factor H-related 2): ISO from CTD; ISO from ClinVar PMID:25741868 | susceptibility, ISO from OMIM
- Cryba1 (crystallin, beta A1): IAGP from MouseDO
- Hmcn1 (hemicentin 1): ISO from CTD; ISO from OMIM; ISO from ClinVar PMID:14570714
- Vldlr (very low density lipoprotein receptor): IAGP from MouseDO

Disease: age related macular degeneration 1
An age related macular degeneration associated with polymorphism in the hemicentin gene (HMCN1) on chromosome 1q25.3-q31.1.
Identifier: DOID:0110014
Synonyms: age related maculopathy 1; ARMD1
Parent terms: is a age related macular degeneration
